# methylmalonic acidemia and homocysteinemia cblX type

Organism: Mus musculus
Source: Rat Genome Database disease ontology annotations
Evidence codes: IAGP association of genotype and phenotype; ISO sequence orthology

A methylmalonic acidemia characterized by onset in infancy of severely delayed psychomotor development, failure to thrive, intellectual disability, and intractable epilepsy that has material basis in hemizygous or homozygous mutation in the HCFC1 gene on chromosome Xq28.

Genes annotated directly (1):
- Hcfc1 (host cell factor C1): IAGP from MouseDO; ISO from CTD; ISO from OMIM; 1 more

Identifier: DOID:0111814
Synonyms: combined defect in adenosylcobalamin and methylcobalamin synthesis, type cblX; HCFC1-RELATED CONDITION; MAXCX; METHYLMALONIC ACIDEMIA WITH HOMOCYSTINURIA, TYPE CBLX; methylmalonic aciduria with homocystinuria, type cblX; MRX3
Parent terms: is a X-linked recessive disease; is a Methylmalonic Aciduria and Homocystinuria; is a X-Linked Intellectual Developmental Disorders
